Hypsarrhythmia
Homo sapiens, DisGeNET, curated associations

UMLS: C0684276
Class: Finding

Associated genes (6):
- CRH (corticotropin releasing hormone): score 0.30; CTD; 1 papers
- HSD17B4 (hydroxysteroid 17-beta dehydrogenase 4): score 0.30; CTD; 1 papers
- POMC (proopiomelanocortin): score 0.30; CTD; 20 papers
- TSC1 (TSC complex subunit 1): score 0.30; CTD; 1 papers
- TSC2 (TSC complex subunit 2): score 0.30; CTD; 1 papers
- UPB1 (beta-ureidopropionase 1): score 0.30; CTD; 1 papers
